# Endothelial cell, Embryonic brain

Organism: Homo sapiens
Source: CellMarker 2.0
Tissue: Embryonic brain
Condition: normal

Marker genes (3):
- IGFBP7 (insulin like growth factor binding protein 7): experiment (PMID 34737447)
- PECAM1 (platelet and endothelial cell adhesion molecule 1): reported as CD31; single-cell sequencing (PMID 24513848)
- VE-Cadherin: single-cell sequencing (PMID 24513848)

Cell Ontology: CL:0000115
Papers: Isolation and culture of endothelial cells from the embryonic forebrain. Journal of visualized experiments : JoVE 2014 (PMID 24513848) | Interneuron origin and molecular diversity in the human fetal brain. Nature neuroscience 2021 (PMID 34737447)
